ZNF776 (zinc finger protein 776)
Homo sapiens, ChEA3 tissue library, all tissues

Content: genes co-expressed with the factor in samples of this tissue

Co-expressed genes (300):
AC003006.7 HMGB1P46 TIGD1 RP11-521C10.1 RP11-457K10.2 ZNF555 SSBP2 RPL30P11 AC011295.1 RBM22P4 GNG2 RP11-456P18.2 SRD5A1 RANBP17 AC092646.1 DDX53 PJA1 DDX5 WSB1 H3-3B RSPRY1 NAP1L3 CEP68 NCAPGP1 ZNF256
EPC1 OLA1P3 CCDC90B CLN5 KMT2E CFAP69 ZNF226 ERV3-1 CLASP2 PIK3C3 SPATA6L CEP170 RP11-646I6.3 BEND3P3 ZNF519 ZNF8 BLCAP ZNF814 ENDOU CHRNA7 TSTD2 ATXN7L3B ZNF660 MANBA NREP
ANGEL2 ZNF568 WDR47 CLK1 EFCAB6 SETBP1 DLX5 RC3H1 CERS5 MDM4 DPY19L3 LRRC37A7P OTOP2 KLHL9 PCDHB2 ASB3 USP33 ZNF714 TTC5 RP11-368J22.2 RBM39 ZNF460 ZNF264 ZNF551 LRIG2
KIDINS220 INTU AC004980.8 CXADR ZNF471 FNBP1L AL023806.1 GSTCD ATF7IP RPAP2 GRIK2 KLF7 ACOT11 TMEM35A CRYZL1 GCNT7 TUBA1A HTN1 ZNF483 TMC2 POTED AP004289.2 ZNF587 NXNL2 CDC40
RP11-989E6.13 HTN3 ELF2 ZFP30 DPY19L2P2 RARS1P1 AGO3 LHFPL5 FRK ZNF91 HELB ZNF677 KLHL24 RO60 CCDC30 RP11-10O17.1 TRO PDE6A OR7D2 ZNF382 ZNF43 RP11-307A17.2 DDHD2 PDE4DIPP4 DPYSL5
PDIK1L UBXN7 AP4S1 CAPS2 MED17 PXYLP1 ZNF84 RTN1 CYB5R5 ZNF621 RP1-76C18.1 ADAM28 PKIA ZNF675 FGF13 CTDSPL2 RPS6P12 B4GALNT2 DDO ATAT1 SPG11 RCOR3 TEX9 IP6K2 TUT4
GPATCH2L MLLT11 ZNF121 RP11-453N18.1 AC024560.3 MARCHF6 ZNF737 ZNF713 HSFX1 ZNF585A CRMP1 TMEM169 FBXO15 GSTA4 TCF4 ARHGAP28 SPIN3 MFAP3 BRD3 ZKSCAN2 MFSD8 ZNF670-ZNF695 TMEM182 AP006285.1 AP006285.2
C18orf32 PDE12 DNAJC24 ZC3H11D ZSCAN30 REEP1 CEACAM22P MDH1B PIP5KL1 SPRYD4 HUNK BCLAF1 CWF19L1 ZNF557 PCNX4 STXBP6 RPL7P30 MAP2 PGAP4 BTF3L4 ZNF549 AASDHPPT PPM1D ZNF445 CCNT2
ZBTB37 UGGT2 CETN4P NDE1P2 CEP97 GFOD2 ZNF431 HTRA4 RNF138 LCOR RP11-33B1.1 RP11-454F8.2 RPL7L1P10 RP11-455G16.1 ZNF92 STRC C12orf60 SLC16A14 RP11-286N22.8 TUBB2BP1 GSTO2 HAPSTR1 PCDHA4 JPT1 NDUFA5
ZNF772 ZNF451 ZNF791 FCRL5 PKD1L2 PHC3 TCEANC2 ZNF195 CYB5R4 CCDC125 STAM2 ZSCAN2 MRPL42 TEX35 EPM2AIP1 CTD-2135J3.4 AP002962.1 ZNF548 EYS CHD2 YWHAQ ZNF134 TBCAP2 FBXL20 RAD54L2
ZNF419 CHTOP VMA21 CTC-479C5.6 SULT1B1 BMS1P1 FHIP2A RPL7P42 MED9 TUBB3 SPDYA KLHL28 ZNF417 ZNF530 CCDC122 PTBP2 POTEC ZNF844 OPRD1 MYNN ZNF586 BMS1P2 VPS13B ZDBF2 RP11-348H3.2
ZNF10 USP15 FGD4 HINFP MPV17L HSDL1 RP11-270M14.1 CCP110 NHLRC3 ZFP14 ZNF665 PPIP5K2 DZANK1 DRAXIN CATSPERG PDK1 TRIM23 SOX4 FAM218A CRYBB2P1 RP1-21O18.3 CBX5 FAM241A CD200 RP11-296E7.1
